# DNA repair complex

Organism: Canis lupus familiaris
Source: Gene Ontology annotations
Aspect: cellular component
Evidence codes: IBA biological aspect of ancestor; IEA electronic annotation

A protein complex involved in DNA repair processes including direct reversal, base excision repair, nucleotide excision repair, photoreactivation, bypass, double-strand break repair pathway, and mismatch repair pathway.

Genes annotated directly (3):
- BRCA1 (BRCA1 DNA repair associated): part of, IBA; IEA
- CYREN (cell cycle regulator of NHEJ): is active in, IEA
- FANCI (FA complementation group I): part of, IBA; IEA

Genes annotated directly: part of, IEA (11):
ASCC1, ASCC2, ASCC3, ATM, FANCD2, FIGNL1, KDM1A, MSH5, PHF21A, RCOR1, TP53BP1

Further genes annotated to more specific terms (7):
- PRKDC (protein kinase, DNA-activated, catalytic subunit)
- NHEJ1 (non-homologous end joining factor 1)
- XRCC5 (X-ray repair cross complementing 5)
- PAXX (PAXX non-homologous end joining factor)
- LIG4 (DNA ligase 4)
- XRCC4 (X-ray repair cross complementing 4)
- XRCC6 (X-ray repair cross complementing 6)

Identifier: GO:1990391
Synonyms: DNA damage repair complex
Parent terms: is a catalytic complex
Child terms with annotated genes: nonhomologous end joining complex (7)
